Pathway: glycine cleavage complex
Species: Mus musculus
Database: MouseCyc, ConsensusPathDB

Genes (3):
- Gldc (glycine decarboxylase)
- Dld (dihydrolipoamide dehydrogenase)
- Amt (aminomethyltransferase)
